Organism: Homo sapiens
Source: Enrichr library PFOCR Pathways 2023
Set type: genes read from a pathway figure of a published paper
Resource: https://pfocr.wikipathways.org/

Genes (21):
AKT1, BAG3, LATS1, LATS2, MAP2, MCAT, MST1, PTEN, SAV1, STK3, STK4, TAFAZZIN, TEAD1, TEAD2, TEAD3, TEAD4, TSC1, TSC2, VGLL4, WWTR1, YAP1

Gene list: PMC4867322 F1
Study: PMC4867322
